Organism: Homo sapiens
Source: Probes & Drugs

Targets (30):
- SLK (STE20 like kinase): biochemical pActivity 6.4
- MINK1 (misshapen like kinase 1): biochemical pActivity 5.8
- PTK6 (protein tyrosine kinase 6): biochemical pActivity 7.8
- FGFR3 (fibroblast growth factor receptor 3): biochemical pActivity 6.1
- SYK (spleen associated tyrosine kinase): biochemical pActivity 6.1
- FGFR1 (fibroblast growth factor receptor 1): biochemical pActivity 5.4
- AURKB (aurora kinase B): biochemical pActivity 6.8
- DYRK3 (dual specificity tyrosine phosphorylation regulated kinase 3): biochemical pActivity 6.2
- MAP4K4 (mitogen-activated protein kinase kinase kinase kinase 4): biochemical pActivity 7.2
- HIPK4 (homeodomain interacting protein kinase 4): biochemical pActivity 7.3
- CLK4 (CDC like kinase 4): biochemical pActivity 7.6
- HIPK2 (homeodomain interacting protein kinase 2): biochemical pActivity 7.3
- IRAK4 (interleukin 1 receptor associated kinase 4): biochemical pActivity 5.3
- FLT1 (fms related receptor tyrosine kinase 1): biochemical pActivity 6.9
- FER (FER tyrosine kinase): biochemical pActivity 6.0
- PIM3 (Pim-3 proto-oncogene, serine/threonine kinase): biochemical pActivity 6.9
- DYRK1A (dual specificity tyrosine phosphorylation regulated kinase 1A): biochemical pActivity 6.6
- ACVR1 (activin A receptor type 1): biochemical pActivity 6.2
- STK17A (serine/threonine kinase 17a): biochemical pActivity 6.3
- RET (ret proto-oncogene): biochemical pActivity 7.0
- PLK4 (polo like kinase 4): biochemical pActivity 6.0
- ROS1 (ROS proto-oncogene 1, receptor tyrosine kinase): biochemical pActivity 7.2
- SRPK1 (SRSF protein kinase 1): biochemical pActivity 5.3
- CDK1 (cyclin dependent kinase 1): biochemical pActivity 6.2
- KDR (kinase insert domain receptor): biochemical pActivity 6.9
- PLK1 (polo like kinase 1): biochemical pActivity 5.4
- CLK2 (CDC like kinase 2): biochemical pActivity 7.0
- STK3 (serine/threonine kinase 3): biochemical pActivity 6.3
- CDK2 (cyclin dependent kinase 2): biochemical pActivity 7.0
- CDK5 (cyclin dependent kinase 5): biochemical pActivity 5.8

Compound: A 1070722
